microRNA set: Bcl-2
Species: Homo sapiens
Database: miEAA, NPInter mature

microRNAs (2):
hsa-miR-129-5p, hsa-miR-513a-5p
